acrosomal vesicle
Xenopus laevis, Gene Ontology annotations

A structure in the head of a spermatozoon that contains acid hydrolases, and is concerned with the breakdown of the outer membrane of the ovum during fertilization. It lies just beneath the plasma membrane and is derived from the lysosome.

Identifier: GO:0001669
Synonyms: acrosomal granule; acrosome
Parent terms: is a secretory granule
Aspect: cellular component
Evidence codes: IEA electronic annotation

Genes annotated directly: located in, IEA (14):
- morn3.L (MORN repeat containing 3 L homeolog)
- rab2b.L (rab2b, member RAS oncogene family L homeolog)
- morn3.S (MORN repeat containing 3 S homeolog)
- racgap1.L (Rac GTPase activating protein 1 L homeolog)
- dld.S (dihydrolipoamide dehydrogenase S homeolog)
- rab2b.S (rab2b, member RAS oncogene family S homeolog)
- scnn1a.L (sodium channel, non voltage gated 1 alpha subunit L homeolog)
- scnn1a.S (sodium channel, non voltage gated 1 alpha subunit S homeolog)
- golga1.L (golgin A1 L homeolog)
- golga1.S (golgin A1 S homeolog)
- dld.L (dihydrolipoamide dehydrogenase L homeolog)
- zpbp2.L (zona pellucida binding protein 2 L homeolog)
- rab2a.S (RAB2A, member RAS oncogene family S homeolog)
- racgap1.S (Rac GTPase activating protein 1 S homeolog)
